# pervasive developmental disorder

Organism: Homo sapiens
Source: Harmonizome dataset GWASdb SNP-Disease Associations
Set type: disease
Association: gene-disease associations by manual GWAS curation
Measurement: genetic association by data aggregation from genome-wide association and other genetic association studies

A developmental disorder of mental health that refers to a group of five disorders characterized by impairments in socialization and communication, as well as restricted interests and repetitive behaviors. (Human Disease Ontology, DOID_0060040)

Genes (120):
TRIM26 ITIH3 TMEM132B MIR137HG SMOC1 RYR2 CNNM2 UPP2 ANK3 SYNE1 CACNA1C CNTNAP2 POLR1H PDZK1 NT5C2 AS3MT TENM4 CACNB2 CSMD1 MACROD2 PCDH15 MYO1E FLJ46010 SLC22A15 YEATS2
LDAH ERBB4 ZBTB16 MUCL3 TCF4 RASSF5 LIPG SYNE2 TAF1C RPH3AL LAMA1 GALNT14 PARD3B SLC39A11 GUCY1A2 SLC23A2 RERE RAC1 PALS2 BRD2 ZNF827 ERG SORCS1 CTNND2 DNER
CDKAL1 SLC22A3 SOX7 GLIS1 PC DCLK2 SPAG16 SORBS2 NTM KIF21B ANKS1B LIN28B PPP2R2B PALB2 PPP2R5C RIC8B SEMA3A FHIT GLT8D1 KMT2A GRIK1 SNORC MAD1L1 RASGRP4 MRM2
ZMIZ1 NEDD4L PIAS3 NTRK3 NEURL1 CLEC17A GRIN2A PRPF3 SLTM LINC02898 CBFA2T3 ZNF804A HDAC4 ZNF695 VAV3 PRKCB TTI1 FAM171A1 SKAP1 KLHDC10 BNC2 TSHZ1 ACTN2 GANC MIPOL1
SLC13A1 THBS4 MYO5B JPH4 LOC100506207 CNTN5 BCAS3 PSD3 PRKCE APOBEC4 RNF111 TTC33 PRKAA1 RIMS2 GFRA1 CEP78 RGL1 ADGB TGFB1 ATMIN

Link: http://jjwanglab.org/gwasdb/gwasdb2/gwasdb2/go_trait/DOID:0060040
